Liver cancer
Homo sapiens, Enrichr library Rare Diseases AutoRIF ARCHS4 Predictions

Set type: genes associated with a disease
Resource: https://amp.pharm.mssm.edu/geneshot/

Genes (200):
FOSL2, CERS2, KLF16, CEBPB, NUCB1, REXO1, TFE3, SEC16A, KLF13, PARP4, STK40, EIF4G1, TNFRSF14, FLNA, SBF1, TICAM1, ISY1-RAB43, ABCD1, EHD1, P4HB, PLEKHO2, RIPK1, STAT6, ACIN1, FLII,
ATXN2L, SQOR, CHMP4B, FCGRT, PTPN1, ANAPC2, TRAPPC10, PICALM, SLC4A2, TNIP1, HIRA, OGFR, AMPD3, INTS1, ELF4, NOP9, TOM1, ANXA11, GNAI2, TBC1D2B, RAB5C, HELZ2, ARHGEF11, FAM120A, LAMP1,
TGOLN2, IL13RA1, RRBP1, SURF4, BAG6, GNB2, TPD52L2, U2AF2, ATP13A3, TEP1, CMTR1, NFKB2, TAOK2, HDLBP, MYH9, NPLOC4, CLPTM1, NAGLU, APH1A, MYO9B, LRP10, CLCN7, PACSIN2, MAN2B1, PSAP,
SRXN1, SLC38A10, UBR4, PPIF, TRIP12, PI4K2B, PCNX3, BLTP2, MGAT1, FBRS, ZDHHC5, MGAT4B, XAB2, SMG5, B4GALT5, KHNYN, CTSZ, MMP14, GRAMD1A, RXRA, TRAF1, KDM2A, SBNO2, CTDSP1, FURIN,
RAB35, DHX38, DLST, INF2, TMEM63B, TNFRSF1B, UBE2Z, GAA, SPHK1, SLC39A7, ZNF710, ELL, EPOP, TMEM259, LASP1, IER3, NFKB1, GANAB, PLEKHM2, CCDC71, GATAD2A, SEPTIN9, TCIRG1, CHPF2, TRIP10,
RNF19B, IGF2R, EHBP1L1, PPARD, ZC3H12A, SUPT6H, ICAM1, UPF1, PIM3, MVP, LRRC59, SEC61A1, ERF, SQSTM1, PLAUR, USP12, HTT, DNM2, KDM5C, TNS3, TMBIM1, AP5Z1, TATDN2, SRC, PRRC2A,
MAFG, VASP, PNPLA6, RELB, PPP6R1, ARHGEF2, CD68, TRIM25, SPSB1, PLXNB2, GAK, PIEZO1, HNRNPUL1, MAPKAPK2, PBX2, GRINA, NACC1, ABCC1, INPPL1, WDR81, PHRF1, ANKRD52, MOGS, METRNL, SCAF1,
ARAP1, AKT1, UNC93B1, MINK1, SIRPA, CH507-9B2.1, ATXN7L3, SLC15A3, GRN, TLN1, RAPGEF1, PIK3R5, SDF4, CLUH, WDR1, TMEM127, TNFAIP2, PFKFB3, NINJ1, SZRD1, TPCN1, DOT1L, SLC16A3, BCL3, SNX9
